Organism: Xenopus laevis
Source: Alliance of Genome Resources disease annotations
Evidence codes: IEA electronic annotation

Associated genes (2):
- kdm5c.L (lysine demethylase 5C L homeolog): implicated via orthology, IEA based on KDM5C (Hsa)
- kdm5c.S (lysine demethylase 5C S homeolog): implicated via orthology, IEA based on KDM5C (Hsa)

Disease: descending colon cancer
Identifier: DOID:12190
Synonyms: Ca descending colon; malignant neoplasm of left colon; malignant tumor of descending colon
Parent terms: is a colon cancer
